Organism: Homo sapiens
Source: Enrichr library PheWeb 2019
Set type: genes mapped to variants associated with a trait
Resource: http://pheweb.sph.umich.edu/

Genes (25):
PDHA2, PDE4DIP, ACTL9, CDH2, TCF25, TDRD15, SETD1A, PITPNB, CDH6, CCDC174, CDH10, HSD3B7, STX1B, CTF1, TSHZ2, FBXL19, PLXNA2, AC135048.1, TTC28, MAGI1, RBFOX1, PGAP4, NAP1L3, CNTN6, FREM1

Gene list: Cardiac congenital anomalies
